# regulation of viral life cycle (GO:1903900)

Organism: Homo sapiens
Source: miEAA, GO Annotations indirect mature

microRNAs (8):
hsa-miR-26b-5p, hsa-miR-369-3p, hsa-miR-374a-5p, hsa-miR-374b-5p, hsa-miR-4796-5p, hsa-miR-5692b, hsa-miR-5692c, hsa-miR-6771-3p
